# chondrodysplasia with joint dislocations gPAPP type

Organism: Danio rerio
Source: Alliance of Genome Resources disease annotations
Evidence codes: IEA electronic annotation

An osteochondrodysplasia characterized by prenatal onset of disproportionate short stature, shortening of the limbs, joint hyperlaxity and/or dislocations, micrognathia, cleft palate, brachydactyly, short metacarpals, supernumerary carpal ossification centers and dysmorphic facial features that has material basis in homozygous or compound heterozygous mutation in the IMPAD1 gene on chromosome 8q12.

Associated genes (1):
- bpnt2 (3'(2'), 5'-bisphosphate nucleotidase 2): implicated via orthology, IEA based on BPNT2 (Hsa), Bpnt2 (Mmu)

Identifier: DOID:0112224
Synonyms: BPNT2-RELATED CONDITION; GPAPP deficiency
Parent terms: is a autosomal recessive disease; is a osteochondrodysplasia; is a Joint Instability
